Organism: Mus musculus
Source: TFLink, small- and large-scale evidence

Targets (1):
Mpv17l

Transcription factor: Zfp13 (zinc finger protein 13)
